regulation of autophagy (GO:0010506)
Drosophila melanogaster, FlyEnrichr library GO Biological Process 2018

Set type: genes annotated to a Gene Ontology biological process

Genes (71):
Acn, Aduk, ago, Atg1, Atg13, Atg14, Atg16, Atg18a, Atg2, Atg4a, Atg7, Atg8a, babo, BI-1, bsk, ca, CG12384, CG4025, CG6878, daw, Dcp-1, Desat1, TP53INP, Dronc, Drp1,
EcR, foxo, gig, Gyf, hep, Hsp67Bc, Iml1, InR, Lerp, mio, Myc, nero, Nprl2, Nup44A, Pax, PEK, Pi3K59F, Pi3K92E, Pten, Rab32, Rae1, RagA-B, RagC-D, raptor, Ras85D,
Rheb, Rubicon, S6k, Sec61alpha, Sec61beta, Sec61gamma, sesB, sigmar, sima, Smox, Sod1, Sod2, SREBP, Syx17, Tak1, Toll-7, Traf6, Tsc1, Utx, wcy, Wdr24
